GO term: cyclic nucleotide biosynthetic process
Species: Drosophila melanogaster
Database: Gene Ontology annotations
Description: The chemical reactions and pathways resulting in the formation of a cyclic nucleotide, a nucleotide in which the phosphate group is in diester linkage to two positions on the sugar residue.
Identifier: GO:0009190
Synonyms: cyclic nucleotide anabolism; cyclic nucleotide biosynthesis; cyclic nucleotide formation; cyclic nucleotide synthesis
Parent terms: is a nucleotide biosynthetic process; is a cyclic nucleotide metabolic process
Child terms with annotated genes: cAMP biosynthetic process (13); cGMP biosynthetic process (13)
Aspect: biological process
Evidence codes: IDA direct assay; IEA electronic annotation

Genes annotated directly (1):
- rut (rutabaga): involved in, IDA PMID:1739965; IEA

Genes annotated directly: involved in, IEA (25):
- Ac13E (Adenylyl cyclase 13E)
- Ac3 (Adenylate cyclase 3)
- Ac76E (Adenylyl cyclase 76E)
- Ac78C (Adenylyl cyclase 78C)
- ACXA (Adenylyl cyclase X A)
- ACXB (Adenylyl cyclase X B)
- ACXC (Adenylyl cyclase X C)
- ACXD (Adenylyl cyclase X D)
- ACXE (Adenylyl cyclase X E)
- CG10738 (uncharacterized protein)
- CG31183 (uncharacterized protein)
- CG3216 (uncharacterized protein)
- CG32301 (uncharacterized protein)
- CG32305 (uncharacterized protein)
- CG33958 (uncharacterized protein)
- CG34357 (uncharacterized protein)
- CG42637 (uncharacterized protein)
- CG43373 (uncharacterized protein)
- Gyc32E (Guanylyl cyclase at 32E)
- Gyc76C (Guanylyl cyclase at 76C)
- Gyc88E (Guanylyl cyclase at 88E)
- Gyc89Da (Guanylyl cyclase at 89Da)
- Gyc89Db (Guanylyl cyclase at 89Db)
- Gycalpha99B (Guanylyl cyclase alpha-subunit at 99B)
- Gycbeta100B (Guanylyl cyclase beta-subunit at 100B)
